NONHSAG050220
Homo sapiens, miEAA, NPInter mature

microRNAs (7):
hsa-miR-146a-3p hsa-miR-146b-5p hsa-miR-3118 hsa-miR-382-5p hsa-miR-7153-5p hsa-miR-375-3p hsa-miR-134-5p
